Organism: Homo sapiens
Source: Enrichr library Rummagene signatures
Set type: gene sets mined from supplementary tables of open-access papers
Resource: https://rummagene.com/

Labelled down (22):
- CLSTN2 (calsyntenin 2)
- TCF21 (transcription factor 21)
- ABCB1 (ATP binding cassette subfamily B member 1)
- PAPPA (pappalysin 1)
- BHMT2 (betaine--homocysteine S-methyltransferase 2)
- AQP2 (aquaporin 2)
- ATP1A1 (ATPase Na+/K+ transporting subunit alpha 1)
- NUDT6 (nudix hydrolase 6)
- GPHN (gephyrin)
- SGK2 (serum/glucocorticoid regulated kinase 2)
- SLC13A2 (solute carrier family 13 member 2)
- QPRT (quinolinate phosphoribosyltransferase)
- SLC22A8 (solute carrier family 22 member 8)
- SULT1C2 (sulfotransferase family 1C member 2)
- RIDA (reactive intermediate imine deaminase A)
- NOX4 (NADPH oxidase 4)
- TEX264 (testis expressed 264, ER-phagy receptor)
- ST3GAL1 (ST3 beta-galactoside alpha-2,3-sialyltransferase 1)
- ADI1 (acireductone dioxygenase 1)
- KCNK10 (potassium two pore domain channel subfamily K member 10)
- ERBB4 (erb-b2 receptor tyrosine kinase 4)
- TFCP2L1 (transcription factor CP2 like 1)

Set: PMC6393869-6480865.f1.xlsx-工作表1-Down-regulated Genes
Study: PMC6393869
